# embryo cyst

Organism: Mus musculus
Source: Mouse Genome Informatics, Mammalian Phenotype annotations of single-gene genotypes

presence of one or more abnormal membranous sacs in any portion of embryonic tissue

Genes whose perturbation gives this phenotype (12):
- Ltap1 (lipid transport auxiliary protein 1): 4933434E20Rik<tm1a(EUCOMM)Wtsi>/4933434E20Rik<tm1a(EUCOMM)Wtsi>
- Slc20a2 (solute carrier family 20, member 2): Slc20a2<tm1a(EUCOMM)Wtsi>/Slc20a2<tm1a(EUCOMM)Wtsi>
- Adamts3 (ADAM metallopeptidase with thrombospondin type 1 motif 3): Adamts3<tm1b(KOMP)Wtsi>/Adamts3<tm1b(KOMP)Wtsi>
- Cmip (c-Maf inducing protein): Cmip<tm1a(EUCOMM)Wtsi>/Cmip<tm1a(EUCOMM)Wtsi>
- Rala (Ras like proto-oncogene A): Rala<tm1a(EUCOMM)Wtsi>/Rala<tm1a(EUCOMM)Wtsi>
- Psph (phosphoserine phosphatase): Psph<tm1a(EUCOMM)Hmgu>/Psph<tm1a(EUCOMM)Hmgu>
- Sh3pxd2a (SH3 and PX domains 2A): Sh3pxd2a<tm1b(EUCOMM)Wtsi>/Sh3pxd2a<tm1b(EUCOMM)Wtsi>
- Chst11 (carbohydrate sulfotransferase 11): Chst11<tm1a(KOMP)Wtsi>/Chst11<tm1a(KOMP)Wtsi>
- B9d2 (B9 protein domain 2): B9d2<tm1a(EUCOMM)Wtsi>/B9d2<tm1a(EUCOMM)Wtsi>
- Chtop (chromatin target of PRMT1): Chtop<tm1a(EUCOMM)Wtsi>/Chtop<tm1a(EUCOMM)Wtsi>
- Slc25a20 (solute carrier family 25 (mitochondrial carnitine/acylcarnitine translocase), member 20): Slc25a20<tm1a(EUCOMM)Wtsi>/Slc25a20<tm1a(EUCOMM)Wtsi>
- Col4a2 (collagen, type IV, alpha 2): Col4a2<em1(IMPC)Wtsi>/Col4a2<em1(IMPC)Wtsi>

Identifier: MP:0014019
Synonyms: cystic embryonic tissue; embryo cysts
Parent terms: is a abnormal embryonic tissue morphology; is a abnormal cyst
